Transcription factor: COPS5 (COP9 signalosome subunit 5)
Species: Homo sapiens
Database: TFLink, small- and large-scale evidence

Targets (2):
CDKN1B, VEGFA
